TLK1
Homo sapiens, miEAA, miRTarBase mature

microRNAs (32):
hsa-miR-4660, hsa-miR-6838-5p, hsa-miR-421, hsa-miR-4731-3p, hsa-miR-4524b-5p, hsa-miR-4297, hsa-miR-5586-3p, hsa-miR-503-5p, hsa-miR-103a-3p, hsa-miR-28-5p, hsa-miR-15a-5p, hsa-miR-519e-3p, hsa-miR-4801, hsa-miR-4729, hsa-miR-1909-5p, hsa-miR-16-5p, hsa-miR-424-5p, hsa-miR-15b-5p, hsa-miR-153-5p, hsa-miR-4524a-5p, hsa-miR-7159-5p, hsa-miR-1305, hsa-miR-646, hsa-miR-33b-3p, hsa-miR-1250-3p,
hsa-miR-5581-5p, hsa-miR-497-5p, hsa-miR-195-5p, hsa-miR-374b-3p, hsa-miR-505-3p, hsa-miR-5696, hsa-miR-515-3p
